Gene set: SREK1
Species: Homo sapiens
Database: Enrichr library huMAP
Set type: proteins that physically interact with the named protein or belong to its complex
Resource: http://proteincomplexes.org/

Genes (9):
DDX46, LOC102724594, LUC7L3, PRP4K, RNPS1, SRSF11, SRSF4, SRSF6, SRSF7
